Curated gene-disease associations, DisGeNET
Organism: Homo sapiens

Mental Retardation, X-Linked 19: RPS6KA3
Mental Retardation, X-Linked 30: PAK3
Mental Retardation, X-Linked 45: ZNF81
Mental Retardation, X-Linked 46: ARHGEF6
Mental Retardation, X-Linked 58: TSPAN7
Mental Retardation, X-Linked 63: ACSL4
Mental Retardation, X-Linked 9: FTSJ1
Mental Retardation, X-Linked 92: ZNF674
Mental Retardation, X-Linked, Syndromic 13: MECP2
Mental Retardation, X-Linked, Syndromic 14: UPF3B
Mental Retardation, X-Linked, Syndromic, Christianson Type: SLC9A6
Mental Retardation, X-Linked, Syndromic, Turner Type: HUWE1
Mental Retardation, X-Linked, With Panhypopituitarism: SOX3
Mental Retardation, X-Linked, Znf711-Related: ZNF711
Mental Retardation, X-Linked, with Epilepsy: ATP6AP2
Mental Retardation, X-Linked, with Isolated Growth Hormone Deficiency: SOX3
Mental retardation Smith Fineman Myers type: ATRX
Mental retardation X-linked, South African type: SLC9A6
Mental retardation, X-linked, with cerebellar hypoplasia and distinctive facial appearance: OPHN1
Mercurial Neuroanesthenia: JUN, S100B
Mercury Encephalopathy: JUN, S100B
Mercury Poisoning: APOE
Mercury Poisoning, Nervous System: JUN, S100B
Mercury Poisoning, Organic: JUN, S100B
Mercury Psychosis: JUN, S100B
Meretoja syndrome: GSN
Merkel cell carcinoma: MYC, SDHD
Mesenteric Vascular Occlusion: SERPIND1, JAK2
Mesenteric Venous Thrombosis: F2, F5
Mesenteric vascular insufficiency: F2, F5
Mesomelia: LBR, CILK1
Mesomelia-synostoses syndrome: SULF1, SLCO5A1
Mesothelial Neoplasms: MSLN
Metabolic Disorder, Central Nervous System, Acquired: CPT2, ALDH5A1
Metabolic acidosis: NFE2L2, SLC9A4
Metabolic myopathy: CPT2, ACADVL
Metachondromatosis: PTPN11
Metachromatic Leukodystrophy due to Saposin B Deficiency: PSAP
Metachromatic Leukodystrophy, Adult-Type (disorder): ARSA, PSAP
Metachromatic Leukodystrophy, Infant: ARSA, PSAP
